Organism: Homo sapiens
Source: GenCC gene-disease validity submissions

Genes (1):
- WNT10A (Wnt family member 10A): strong (autosomal dominant, Labcorp Genetics (formerly Invitae)) PMID:17847007 PMID:22581971

Disease: tooth agenesis, selective, 4
Identifier: MONDO:0007881
